# NCI-H1155

Organism: Homo sapiens
Source: Harmonizome dataset Klijn et al., Nat. Biotechnol., 2015 Cell Line Gene Expression Profiles
Set type: cell line
Association: gene-cell line associations by differential expression of gene across cell lines
Measurement: gene expression by RNA-seq

High expression (1344):
SYP, ZNF513, BSX, CCAR2, GRIPAP1, TSHZ1, TAOK2, ELK1, CENPO, SRRT, SLC35E4, TP53I11, KCTD13, FGD1, PHF14, SCML2, SLC25A14, KLHL15, GDI1, MAPK8IP2, RBM12, BSN, CALM3, SMC1A, RTN2,
RLIM, KIF4A, CATSPERQ, GTSE1, FOXRED2, UBA1, RBM10, RBBP7, PPM1G, CASD1, HUWE1, SYN1, OCRL, EIF4G1, EWSR1, AFG3L1P, TBC1D25, TSR2, SCAMP5, WDR6, HNRNPA2B1, GDAP1, INTS1, PRKACA, EFNB3,
ACTR8, YLPM1, MKI67, RBM3, ARMCX5-GPRASP2, PDZD4, POLA1, GPRASP2, PRPH, HAUS7, REEP2, CACNA1I, MEGF8, KDM5C, SEPTIN3, MAPK12, PHRF1, ENY2, NAPB, CSNK1E, HCFC1, TLCD3B, HDAC8, ECHDC2, CCDC157,
BCORL1, SPATA33, FANCA, LOC100506596, MBD3, DPF1, MAP7D2, RANBP2, PCM1, WDR97, RHOT2, PPP1R3F, MTMR9, KIF26B, LINC01963, KLHL29, MAPK8IP3, PDXP, PJA1, CFAP36, SUN1, E2F6, BORCS7-ASMT, R3HCC1, ALPK3,
L3MBTL2, SESN3, HMGN2, EP300, NONO, UNC13A, PKD1, SBF1, GPR162, SYNGR1, TUBB, MECP2, CHD5, CHD7, MAPRE3, FUS, CHRNA3, PRAF2, C1QL4, MAPK11, PIMREG, NRXN2, PSD, BRME1, TCF25,
FNDC5, MTUS1, AS3MT, RN7SL2, CDK16, RBFOX2, ROBO1, PBRM1, APC2, STX1B, HTATSF1, DNAJC22, SMPD5, HPCA, GPRIN1, CDK10, DLGAP3, PRR19, TMSB4X, XPO7, DRC4, POU6F1, PRRC2A, CEP41, TEDC2,
SCG2, KIF3A, CMTM1, TUBA1B, CDH24, CRHR1, INCENP, MT-TL2, NR2F1, PABIR3, TRIM9, AMIGO1, DNM1, CENPI, TNPO2, YIPF6, RAPGEF5, SSRP1, GEN1, FAM168B, ZMYM3, RRM2, RPS6KL1, FRS3, CELF5,
NRGN, CELSR3, CHRNB2, PGBD1, PPFIA3, DGCR8, KCTD17, HSD17B10, CYTH2, OPA1, CALM1, SNURF, DLG4, NABP2, MIR4321, GTPBP1, TUBB3, SNRPN, SLC25A25, MBTPS2, SEMA4F, MIEF1, ZNF407, SELENOO, NEURL4,
JPH4, SCML1, LIN7B, KLHL8, BRSK1, ARHGEF4, MT-TS2, SCN1B, YWHAE, PRR14L, DISP2, URAHP, DDX3X, GGA1, TRAPPC14, UBQLN2, DHX30, ZWINT, AKAP5, POLR2A, HCN3, LOC171391, GNL1, CCP110, AFAP1,
CCDC136, PHKA2, PTGR3, AMH, CYP2D6, RPL36A-HNRNPH2, SGSM3, NIPA1, TRMU, EXTL3, RGS12, MTCL3, CAMSAP1, DNAL1, BRD1, LOC732360, NCOA1, HNRNPD, MED14, PAFAH1B3, ICA1L, TDG, ATL1, ENC1, NDUFB8,
ETV1, SHF, SRCAP, SLC8A2, SRRM3, ZIC2, SRCIN1, PRRC2B, CLCN4, STX1A, TMEM198, ZYG11B, RUNDC3A, UNC79, BRWD3, EXOG, MAML3, TBC1D24, ZNF445, OSBP2, KCNH4, TUBA8, COQ10A, XRCC6, MYO7A,
ZRSR2, DEF8, RUBCN, MIR1281, CD2BP2, PRR3, SYBU, VWA5B2, SNX13, MORF4L2, CA5BP1, ROGDI, HNRNPH2, TROAP, ARL13B, CAMK2B, GNA11, U2AF2, RTL6, ZNF783, DDX1, FLJ22184, CAPN10, MAPK7, SAMD14,
MUM1, SV2A, MAPK8IP1, PIN1, TTC3, TUG1, PTCH2, ZNF81, PCGF3, LOC100506518, BRSK2, NSD1, KLC2, EIF1AX, PLXNA3, KIDINS220, KCNAB3, CHD4, PCNT, KIAA1614, DNAJB5, CHMP7, ZFR2, DNAH2, TAB1,
ARVCF, DIRAS1, MIR3917, GNB3, PPP2R1A, MPP2, LINC00641, CHKB-CPT1B, MTCL2, DRC1, CDKN2C, VBP1, RAB26, SARM1, RNF40, HOXC6, LOC100506544, CLSPN, GRIN1, HDAC10, NRSN2, NSMF, MAP1S, MYEF2, SF3A1,
POLR3H, BCOR, PRRT1, ANKRD53, NUP50, EIF2B4, FAM13A, LOC100507520, SOCS7, BCLAF3, SRRM2, CHRD, ERICH6, PQBP1, TLE5, LOC389831, TRIM36, NLGN2, MAP1B, TRIM17, PPP2CB, PABIR2, YWHAQ, CPT1B, SPAG5,
PGF, PDHA1, KLHDC10, PLEKHG2, APLP1, KPNB1, PLCH2, SLC26A10P, TARDBP, CROCCP3, AUTS2, CAMK2N2, SPTBN2, WDFY3, UBTF, CCNF, DAGLA, UBXN2B, ZFX, CAND2, PPP6R2, TUBGCP6, HERC2, HNRNPR, HMGXB4,
CDKN2D, PAGR1, SNRNP70, TBC1D10B, TOP3A, SHANK3, ERCC6L, PRRT2, IDS, VASH1, CDK5R1, PRKDC, RTL8B, WDR7, GARIN5A, DCHS1, FBXL15, GNA12, TXN2, KIF3C, FANCB, DUSP18, NBPF1, PPP2R5D, NPTXR,
TNFRSF19, ATOH8, KNL1, RPL23AP53, SYTL4, MT-TG, ARR3, TMEM145, MTMR7, DAB2IP, SH3PXD2A, RTN4R, MAP1A, DCTN6, PDE2A, KAT6A, TAF9B, XIAP, ILF3, TMEM18, SMARCA4, NOL12, ZFTA, CLIP3, GSE1,
FOXP3, TMEM151A, FXR2, ZNF620, MATCAP1, DNALI1, INO80E, PSMC3IP, GNL2, BRD2, RBFOX3, ZNF512, SUV39H1, ATRX, MEIOC, TLE2, SLC4A1AP, MCF2L, PKD1P1, PIANP, DNA2, DPY19L2P2, UBE2V2, PEMT, ARHGAP39,
ZHX1-C8orf76, POMK, SLC17A7, BAG6, FZR1, LRP5L, FBXW7, SEPTIN8, USP22, UCK1, LMNB1, MAST3, SH2B1, CENPM, POLE, RAB3A, TRIM46, PIP4K2B, POLDIP3, SKOR1, MADD, ARAF, ZC3H7B, ATN1, CENPE,
SYAP1, MSRA, CA11, ODF2, PDE4C, PAQR3, TP73, RABL6, FSD1L, KBTBD2, ATAT1, ZNF428, CHAF1A, WDR47, PPP5C, LMF2, HNRNPH3, MTMR3, KMT2D, NUSAP1, RAB2B, RECQL4, FAM168A, PPM1E, STRN4,
FAM234B, TIAM1, BBS7, SLC25A5, TMOD2, CACNA1A, GBA2, PTPRN, LRWD1, APBB1, MT-TH, ASXL2, DDX17, FAM131B, CHRNA5, EMC10, MAP3K2, PDK3, RUFY2, ENKD1, GNG13, PHF2, NFATC2IP, LOC100507419, MAST1,
DSCC1, CROCCP2, PPP3CA, GPS2, EMILIN3, HNRNPA0, ARHGAP11A, TUBGCP4, GPC2, STMN1, ATXN2L, MIRLET7BHG, SUPT7L, KIF11, DYNLT1, SLC25A17, SLC4A8, DYDC2, NAA40, NKIRAS2, WDR82, TBC1D31, HECTD4, LAS1L, NECAB3,
SLC46A1, MAD2L1, CDK13, HK1, HECW2, SRPK3, SPTBN4, CNIH2, TERF1, CCNE2, L1CAM, FAM171A2, NUP62, TMEM181, KHK, SMARCD1, GLRX, CARMIL3, RAD54L2, KCNH3, PLPPR2, GAREM2, CPSF1, NDRG4, CCDC181,
ZHX1, GNB1, DAXX, MAST2, BACE1, C22orf46P, SPC25, KIF5A, ZBED4, EIF2B3, RUNDC3B, FAM13A-AS1, CFAP119, BTNL9, PGAP1, MPZ, ERC1, RANGAP1, ARL10, LAGE3, PHF8, VAMP2, TRAPPC12, H1-10-AS1, CCDC88A,
KDM3B, RN7SL1, KCNIP2, SEPTIN5, SEPT5-GP1BB, OTUD5, STXBP5L, LYSMD4, TP53BP1, RADX, EBF4, SCRIB, HMGB3, TIMELESS, ZCCHC14, BDP1, DMXL2, HECTD2, ZNF48, LINC01278, OAZ1, CHN2, PRC1, VPS4A, APOL4,
CPLX1, DMWD, PDZD7, PTMS, IRAK1, IQSEC1, WDR35, CIC, JPH3, TTC28, TIMM8A, AKAP11, CNTROB, PAFAH1B1, RTN3, ZBTB18, MACROH2A1, CDC25B, ZNF324B, CAPRIN2, WDCP, FBXO41, BCYRN1, TMCC2, DOT1L,
ZNF853, ARL3, KIFC1, TMED8, SPRN, DEPDC5, CCDC40, DHPS, CSTF2, PPIP5K1, ZNF764, PASK, RGL4, CACNA1H, PRR12, HLCS, MIR9-3HG, SUPT6H, YJEFN3, TAF2, KCNH2, ZC2HC1A, RPTOR, TUT4, ZNF37BP,
CDK5RAP2, MFAP4, UPRT, E2F1, NXT2, ZAN, SYT11, TPPP, ACTR1A, TUBA1A, NSD3, TSPYL2, NKAP, ATP6V1B2, ADAM22, NUDT21, MMP24, DALRD3, RIC8B, B4GALNT4, CCDC93, NDUFA6, NDUFB11, ANK1, UBASH3B,
ITGB1BP2, GNAO1, ENTPD4, PPP1R16A, GFOD3P, CIBAR1, VDAC3, IMPA1, VGF, HARS1, ARHGEF25, DEAF1, LIG1, MAP3K10, SGCB, TMPO-AS1, PNPLA7, WDR13, RNF168, AGPAT5, ESPL1, FBXL16, ARAP3, TMEM121B, CC2D1A,
NCAPH2, ABI2, POLR3D, ARB2A, MSI1, MTMR1, CABP7, USP27X, MID1, CIB2, RGS11, CABIN1, PITPNM1, SEZ6L2, RTKN2, CHD8, NBPF3, FBXO43, RTBDN, MMP25, PCBP4, ZDHHC17, TIMM17B, KCND1, ZNF629,
UPF3B, RERE, STXBP5, SGSM2, NCBP3, CSPG5, B3GNT1, CKAP2, FAM32A, PLCL2, B4GALNT1, RHBDL1, ASCC2, ENO2, APOL2, ATP1A3, SPAST, SGTA, MANEAL, NRBP2, AGPAT4, TAF1, RPS19BP1, RELT, EIF4E2,
ZBTB46, TNKS, ATF5, INTS5, DLX4, CHRM4, MAP3K15, ADAM11, GTF3C1, ARHGAP33, ULBP1, SPACA6, SLC9A6, LY6G5B, COCH, ZNF45, ZNF483, C8orf76, RCBTB2, G3BP2, RABEP1, UBL4A, KIRREL2, UBXN7, FTO,
CRACD, POMZP3, TMPRSS6, MAMSTR, TSNAXIP1, ULK2, TRIM37, WDR90, PICK1, RHBDL3, MEGF11, PIH1D1, G2E3, BUB1B, STXBP1, FMR1-AS1, MSL3, PRSS53, RIMS3, LOC646214, SCAF1, RCOR2, PHKA2-AS1, F12, SNX12,
TMPO, ZKSCAN2, USP47, SH3TC1, TUBB2B, CGNL1, MEF2A, ACAP3, GFOD2, UBE2K, SPECC1L, CHKB, SETX, PCLO, DBNDD1, TSPAN17, ZNF180, BEND3, SPIN2B, COL2A1, FUZ, TNRC6A, SLC25A53, GPKOW, TAB3,
VARS1, PODXL2, EFR3B, CAMKK1, TERF2IP, IL4I1, PRPF8, PHF1, MRFAP1, ACD, CELF6, USP11, RC3H2, GNAZ, APOO, BAP1, HNRNPA1L2, TAF1C, HDHD2, GPRASP1, SYNGAP1, RPL8, GET1, SRRM5, SUPT16H,
FAM241B, CDK20, NEO1, NCBP2, TMEM151B, ATP6V1G2-DDX39B, MT-TM, HPRT1, NEK4, SPIDR, SENP3-EIF4A1, ZZEF1, LINC00630, SIPA1L2, TRIM44, ZNF276, ZNF236, ZNF768, FAM227A, GDF11, RND2, EVI5L, HDGFL3, SMARCA5-AS1, IPO9,
LRFN1, CCNL2, ITGA7, CYP2D7, EML6, LRP8, TATDN2, CCDC150, BACE1-AS, PRR22, SPG7, ANO8, ABCD1, LINC02693, KATNAL1, ATXN10, SLX4, HTT, SLC25A5-AS1, AP3M2, PUM2, INTS15, SBK1, SEMA6C, C3orf18,
C2CD2L, PELI2, RBAK-RBAKDN, TSSK2, SLC7A1, FMR1, LOC100128361, DCTN3, H3-3B, MTURN, CDH23, KCNIP2-AS1, IL18BP, FYTTD1, NKD1, EFHC1, ASRGL1, UBL7, NCAPH, MIR4751, CCDC15, ATAD2B, GRIN3A, CTPS2, RFC5,
CEP170, ZFYVE27, CELF3, ZC3H12B, FBXO45, CEND1, RPL10, MIR4658, SHPRH, RELL2, PKIB, FEN1, DDX39B, CNTNAP1, ZNF621, KNSTRN, DBF4B, LOC100653137, ADCY3, NPC1L1, SPATA2L, MEA1, STMN3, CDHR2, RASL10B,
CSRNP2, ATAD2, TMEM59L, MCM7, ADGRL1, ZFP30, MAMDC4, NCAPD3, NFYA, LOC646471, RBAK, NUP188, EMID1, LOC90834, IP6K1, ALMS1, ZNF286A, SLC12A5, PLEKHM3, NECAP1, INTS6L, MICAL1, MIR4793, PPIEL, BEX3,
PIDD1, AGAP2, ZNF221, RTL8C, SF3A2, SHOX2, MTCL1, ANK2, GPR62, LOC81691, DCUN1D2, MAK16, SYT2, CELSR2, ARRB2, SRSF9, NLGN3, ABHD5, MAN1A2, SUSD5, AHDC1, SMC4, ELOC, ZNF275, PPP2R5B,
C1QL1, HYPK, TRRAP, TRAPPC9, RTL8A, BTAF1, ARFGEF3, LHB, SLC25A35, FAM184A, PHOSPHO2-KLHL23, TMEM170B, KLHL23, LOC100287329, RIOK1, CDCA2, AGBL5, HDAC2, LMTK3, ACO2, RSPH9, CIAO2B, LUC7L, TAOK1, HNRNPA3,
LOC100506276, KBTBD6, NFIB, SNRNP27, MBD1, VPS53, ERCC3, ZXDC, UBB, HERC2P10, SUGP2, RNF41, TTC3P1, CCDC142, DTNB, ZNF785, GABBR1, SRSF1, ZNF584, RBM15B, ID2, APBB3, TAF5, GPATCH8, CACNB3,
ULK3, HDGFL2, CBX2, VPS26B, KRABD2, SOCS4, ESS2, PATZ1, BTBD9, PHLPP2, CCDC22, LAG3, NSG1, CFAP210, UNK, INPP5E, NASP, ACLY, SCRN1, THOC5, USP13, GTF2A2, DNM1P35, PI4KA, KLHL35,
YWHAG, CEP120, PIK3R3, AGO1, CASTOR3P, ZC3H13, PTMA, STX6, ARF2P, ZNF239, SAE1, GPRASP3, KHSRP, TEN1-CDK3, LINC00265, CTXN1, ANKRD52, TNFRSF13C, SFI1, KLHL42, MGRN1, MIR3911, NCAPG2, FAXC, MCAT,
C11orf58, RIPOR1, RPA2, KIAA0232, MAPK8, ANTXR2, NKIRAS1, C2CD3, ZFHX2, MARS1, ATP6V0E2, FANCI, PRDX2, DNAJC18, TUBB4A, ANKRD54, SUN2, CLEC16A, DYNC1LI2, RIPK1, TSC2, MDK, BUB3, ZMIZ1, DNAJC12,
MEN1, CHADL, LRFN3, ZBTB10, LOC646762, CAMK1, PKNOX1, ITGA2B, RBM25, RALGAPA2, CAMTA1, RASD2, EFCAB12, LOC100294145, TENT4A, MLLT11, MRM2, SMS, KLF11, LOC100506071, PSD3, CCDC25, MTSS1, CBX1, SH3BP2,
DLEU2, DNMT1, RHPN1, CD99L2, PNISR, EMC9, SLC39A3, TXLNG, YTHDF3, RBSN, PDPK1, STK32C, GOLGA2P5, CFAP298, PLEKHH3, TSPAN5, ZSWIM8, TUBG1, CEP131, EHMT2, SUSD2, ZNF653, MARK4, ZNF815P, LINC02210,
PCED1A, EIF4A1, SLIT1, ARL6IP1, TTL, HCCS, ZNF132, MEIS3, LRCH3, STARD9, MZT1, ARHGAP19, ZNF250, ARHGAP4, RNF157, MCM4, KMT5C, EIF2S3, KCNQ1OT1, ADAMTS7, PROS1, USP12, GIPR, PARP6, DCTN1,
ZDHHC11B, HACE1, LCORL, ATP6V1G2, CDCA5, LUC7L2, POLR2F, KLC1, MTOR, LRRC14, TXLNA, CHUK, LIPE, VPS37A, ARID1A, RNPS1, LDB3, GRIN2C, NUCKS1, SPTB, SLC30A3, LOC100287944, STAC2, OTUD3, ZFHX3,
CFDP1, PLXNB3, CARMIL2, CBARP, RPLP0P2, EXOC3L1, JADE3, FEZ1, MIR4292, TMEM237, NSD2, ZNF142, GOLGA6L5P, STX2, AMER1, GGT7, SEC22C, MAPT, TCF20, LOC202181, TMEM74B, MIR3656, DELE1, AREL1, NACAD,
SLC9A5, STX10, KLHL18, KLHL28, MED22, CHERP, RING1, BLTP3A, DNAJC9, JRK, SLC25A4, SMC6, POLD1, ACIN1, ZNF821, LOC730101, SVIP, NKAIN1, ATG2B, NEK10, PRKRA, RAPGEF4, CCDC120, IL4R, REEP1,
HAUS3, PSME4, CTIF, ANKS1B, PRPS1, TTBK2, RSRC2, ARHGAP19-SLIT1, RBMX2, LOC692247, SPINDOC, HLA-J, ASPM, PARK7, CCHCR1, LOC100506504, GPR137C, GUSBP11, NLRC5

Low expression (274):
RNF181, ZDHHC6, DUS4L, COX7A2L, STT3A, RPL13AP20, NUBPL, PDIA3P1, COG5, BROX, H3C4, WAC-AS1, FMO4, BET1, MRPL2, MECR, PDIA3, SLC7A5P1, RECQL5, ABI1, FAHD2B, TMEM39A, RPL13AP5, DAP3, TRIAP1,
PIGV, FARS2, ATF6, TMEM63A, VPS50, CDRT4, OMA1, PAFAH2, H2BC13, RPP38, TGIF2-RAB5IF, RWDD2B, LOC100652758, NR4A2, TMEM41A, RNF7, IMMP2L, LINC00847, H2AC7, PARS2, ZCCHC4, MYC, PLPP3, CCDC192, POP4,
SLC10A7, MAN1B1-DT, PDZK1, UQCRFS1, PUS10, ATP5F1C, LINC01003, RAB5IF, PTGDR2, P4HA1, THADA, LOC441124, MRPL42P5, SYPL1, SNORC, RNR2, ACOT13, OXTR, SDE2, MSH6, NUP37, DNAJC1, SPG21, MRPL32, TAPT1-AS1,
TMEM267, DHRS4, GRAMD2B, SLC39A11, TGIF2, CNOT11, LOC100507554, NPIPB4, MIR4761, AGPAT2, CAPNS1, TMEM87B, BDH2, C14orf119, CCT5, MDH2, EFCAB14-AS1, TMEM79, ZNF277, NOTCH1, BCL10, MIR3654, WEE2-AS1, DHTKD1, CSTF1,
GOLT1B, H2BC6, TVP23C, YIPF1, PAAF1, ATP5PD, HIGD1B, PBXIP1, PPT1, GLTP, SFT2D1, MRPS17, TMBIM4, SPATA1, ETV6, DNAJB6, SNAP23, H1-2, EIF2D, SIRT5, H3C10, CTDSP1, TXNDC11, GCSH, CEBPB,
TMEM120A, RFT1, EDEM2, PPP2R5A, MRPS18B, SRP54-AS1, CCNY, LIAS, B4GALT1, ZBED5-AS1, FLVCR1-DT, CP, LOC257396, TMEM69, ZCCHC9, METTL23, SURF1, SPRYD4, HSD17B7, NUDT4, ENKUR, MIR4709, MIR1825, RAD51B, SNORD6,
DAZAP2, LOC728730, UTP15, PRDM1, PDXK, LRPPRC, ATP1B3, ZFP36L2, PTPN14, DTX2, HSPA14, MT-TY, NIT2, IMP3, LARP4B, SPTLC1, BACH1, FOXN3-AS1, LOC100507306, MOB1A, PIGU, RNF13, OXLD1, ZDHHC24, ZNF438,
ALG8, EFCAB14, QTRT2, SF3B5, APH1A, TMEM167B, VAMP8, ACSM3, AGA, TLR1, HBP1, TMEM123, MT-TC, GOLPH3L, GTF2E1, PPP4R1L, MTRNR2L2, ADPGK, THUMPD2, CD46, ERGIC2, TTN, DLGAP1-AS2, MAPKAPK3, METTL1,
FCF1, ODR4, ARMC10, NMNAT1, FAM86JP, XRCC4, TMEM165, FBH1, H2BC5, NAT10, LOC100288798, RPUSD2, CTSC, ADSS2, ACTRT3, CHMP1B, EEF1AKMT3, HFE, EPS15, HLA-DMA, LOC100506476, KLHL12, SLC2A1-DT, FRRS1, NRBF2,
MT-TP, CDC14A, COMMD10, ASL, TTN-AS1, H2BC4, VAMP5, RCE1, FASTKD3, NIPSNAP2, PPM1B, HMGCL, MRPS12, FAHD1, AKIRIN1, TVP23C-CDRT4, GBP3, TNFRSF10C, GEMIN6, DHRSX, FMO5, TM9SF4, MMAA, HEXA-AS1, NUDT5,
H2AC6, SERPINI1, COMT, PEPD, PVT1, RHOG, LOC100129104, TMEM186, H2BC21, ZFP36L1, ME1, ZDHHC3, COMMD3, KRCC1, SENP2, MTA3, ZNF20, PEX11B, RPL37, RPS29, INPP4B, CDCP2, EHBP1L1, MITD1
